Organism: Mus musculus
Source: miEAA, miRTarBase mature

microRNAs (51):
- mmu-miR-467f
- mmu-let-7b-5p
- mmu-miR-5125
- mmu-miR-297a-5p
- mmu-miR-10a-5p
- mmu-miR-1971
- mmu-miR-3473c
- mmu-miR-1960
- mmu-miR-717
- mmu-miR-669k-3p
- mmu-miR-465a-5p
- mmu-miR-297b-5p
- mmu-miR-674-5p
- mmu-miR-431-5p
- mmu-miR-466f-3p
- mmu-miR-466e-5p
- mmu-miR-1981-5p
- mmu-miR-669e-5p
- mmu-miR-1187
- mmu-miR-344b-3p
- mmu-miR-669f-3p
- mmu-miR-466a-3p
- mmu-miR-465b-5p
- mmu-miR-669h-3p
- mmu-miR-148b-3p
- mmu-miR-3097-3p
- mmu-miR-466a-5p
- mmu-miR-694
- mmu-miR-1198-5p
- mmu-miR-465c-5p
- mmu-miR-362-3p
- mmu-miR-152-3p
- mmu-miR-297b-3p
- mmu-miR-466e-3p
- mmu-miR-9-5p
- mmu-miR-467g
- mmu-miR-148a-3p
- mmu-miR-329-3p
- mmu-miR-297c-5p
- mmu-miR-466d-3p
- mmu-miR-1199-5p
- mmu-miR-669m-3p
- mmu-miR-10b-5p
- mmu-miR-706
- mmu-miR-665-3p
- mmu-miR-466p-5p
- mmu-miR-3473d
- mmu-miR-3110-5p
- mmu-miR-3072-3p
- mmu-miR-511-3p
- mmu-miR-466n-3p

microRNA set: Tbc1d24
